Organism: Homo sapiens
Source: DSigDB
Evidence: ChEMBL activity

Targets (1):
- KDM4A (lysine demethylase 4A): Potency 44668.4 nM

Compound: 1H-Pyrazole-3-carboxylic acid
